Organism: Drosophila melanogaster
Source: Alliance of Genome Resources curated wild-type expression

Genes expressed here (4):
- hb (hunchback): (embryonic stage 17, immunohistochemistry) PMID:12874131; (embryonic stage 17, immunohistochemistry) PMID:15593370; 2 more
- zfh1 (Zn finger homeodomain 1): (embryonic stage 17, immunohistochemistry) PMID:12874131; (embryonic stage 17, immunohistochemistry) PMID:15593370; 2 more
- Kr (Kruppel): (embryonic stage 17, immunohistochemistry) PMID:15593370
- eg (eagle): (dorsal closure stage, in situ reporter) PMID:12874131; (embryonic stage 12, in situ reporter) PMID:12874131; 10 more

Structure: embryonic GW neuron
Embryonic motor neuron precursor that develops from the first ganglion mother cell in the 7-3 lineage (GMC 7-3a) (Higashijima et al., 1996; Isshiki et al., 2001) and is the Notch ON descendant of this GMC (Lee and Lundell, 2007). One of these cells is produced in each thoracic, abdominal (A1-A8) and labial hemisegment (Higashijima et al., 1996; Rogulja-Ortmann et al., 2007; Rickert et al., 2018). It only develops into a larval neuron in segments S3-T2, in more posterior segments it undergoes programmed cell death (Rogulja-Ortmann et al., 2007; Rickert et al., 2018).
Identifier: FBbt:00001586
Synonyms: embryonic 7-3M
Parent terms: is a developing embryonic structure; is a Notch ON hemilineage primary neuron; is a NB7-3 lineage neuron; is a immature primary neuron; part of presumptive embryonic/larval nervous system
